# PMC3063194__F1

Organism: Homo sapiens
Source: Harmonizome dataset PFOCR Pathway Figure Associations 2023
Set type: pathway

Elicitation of innate immune response in EBV infection (Pathway Figure Optical Character Recognition, )

Genes (12):
- IL6 (interleukin 6)
- IRF3 (interferon regulatory factor 3)
- IRF5 (interferon regulatory factor 5)
- IRF7 (interferon regulatory factor 7)
- MYD88 (MYD88 innate immune signal transduction adaptor)
- TANK (TRAF family member associated NFKB activator)
- TBK1 (TANK binding kinase 1)
- TLR2 (toll like receptor 2)
- TLR3 (toll like receptor 3)
- TLR7 (toll like receptor 7)
- TLR9 (toll like receptor 9)
- TRAF3 (TNF receptor associated factor 3)

Study: PMC3063194
Link: https://pfocr.wikipathways.org/figures/PMC3063194__F1.html
